# positive regulation of stem cell differentiation (GO:2000738)

Organism: Drosophila melanogaster
Source: FlyEnrichr library GO Biological Process GeneRIF
Set type: genes linked to the term through PubMed papers that mention both

Genes (12):
3771828, wg, 249869, Egfr, jumu, Doc2, ey, Doc1, fu, Doc3, Him, dpp
